Organism: Mus musculus
Source: miEAA, GO Annotations indirect mature

microRNAs (46):
mmu-miR-362-5p mmu-miR-410-3p mmu-miR-758-3p mmu-let-7b-5p mmu-miR-466l-3p mmu-miR-182-5p mmu-miR-468-3p mmu-miR-96-5p mmu-miR-99a-5p mmu-miR-31-5p mmu-miR-24-3p mmu-miR-15a-5p mmu-miR-125b-5p mmu-miR-149-5p mmu-miR-342-3p mmu-miR-329-3p mmu-miR-152-3p mmu-miR-344e-3p mmu-miR-1903 mmu-miR-541-5p mmu-miR-30c-5p mmu-miR-30a-5p mmu-miR-340-5p mmu-miR-223-3p mmu-miR-136-5p
mmu-miR-92a-3p mmu-miR-137-3p mmu-miR-7a-5p mmu-miR-148b-3p mmu-miR-34b-5p mmu-miR-26a-5p mmu-miR-7b-5p mmu-miR-324-3p mmu-miR-301b-3p mmu-miR-181a-5p mmu-miR-742-3p mmu-miR-344d-3p mmu-miR-126a-3p mmu-miR-214-3p mmu-miR-495-3p mmu-miR-3097-5p mmu-miR-1192 mmu-miR-362-3p mmu-miR-129-5p mmu-miR-30e-5p mmu-miR-148a-3p

microRNA set: pericentric heterochromatin (GO:0005721)
